Organism: Sus scrofa
Source: Gene Ontology annotations
Aspect: biological process
Evidence codes: IBA biological aspect of ancestor; IEA electronic annotation

Genes annotated directly (2):
- DCAF5 (DDB1 and CUL4 associated factor 5): involved in, IBA
- WDTC1 (WD and tetratricopeptide repeats 1): involved in, IBA

Genes annotated directly: involved in, IEA (8):
ANGPTL4, APOC3, BRCA1, COP1, ERLIN2, KIF12, KLHL25, UBR4

GO term: negative regulation of fatty acid biosynthetic process
Any process that stops, prevents, or reduces the frequency, rate or extent of the chemical reactions and pathways resulting in the formation of fatty acids.
Identifier: GO:0045717
Synonyms: down regulation of fatty acid biosynthetic process; down-regulation of fatty acid biosynthetic process; downregulation of fatty acid biosynthetic process; negative regulation of fatty acid anabolism; negative regulation of fatty acid biosynthesis; negative regulation of fatty acid formation
Parent terms: is a regulation of fatty acid biosynthetic process; is a negative regulation of fatty acid metabolic process; is a negative regulation of lipid biosynthetic process
Regulates: negatively regulates fatty acid biosynthetic process
